Gene set: N-Acetyl-D-mannosamine 6-phosphate
Species: Homo sapiens
Database: Harmonizome dataset HMDB Metabolites of Enzymes
Description: An N-acyl-D-mannosamine 6-phosphate having the N-acyl specified as acetyl. (Chemical Entities of Biological Interest Ontology, CHEBI_62168)
Link: http://www.hmdb.ca/metabolites/HMDB01121
Set type: metabolite
Association: protein-metabolite associations by manual literature curation
Measurement: association by literature curation

Genes (7):
MTMR2, GNE, MTMR6, NANS, MTMR1, MTMR7, PHPT1
